# respiratory growth: decreased (acetate | glycerol)

Organism: Saccharomyces cerevisiae S288C
Source: Saccharomyces Genome Database phenotype annotations

Genes whose perturbation gives this phenotype (1):
- NFU1 (Nfu1p): dominant negative, classical genetics, nonfermentable carbon source, severe growth defect on acetate and glycerol containing media PMID:27532773

Parent terms: is a respiratory growth: decreased
